Organism: Homo sapiens
Source: Harmonizome dataset GeneRIF Biological Term Annotations
Set type: biological term
Association: gene-biological term associations from literature-supported statements describing functions of genes
Measurement: association by literature curation

Genes (769):
A2M, AARS1, ABCB1, ABCD1, ACAD11, ACADM, ACER3, ACO1, ACOX3, ACP5, ACSF3, ACSL3, ACTA2, ADAMTS13, ADCY1, ADCY3, ADCY8, ADIPOQ, ADM, ADRA2B, ADRB1, AGRN, AGTR1, AHCY, AHSG,
AHSP, AICDA, AKAP13, AKT1, ALB, ALK, AMBP, AMFR, ANGPTL4, ANXA2, ANXA5, AP2A1, AP3B1, APLP2, APOB, APOH, APOO, APP, AQP2, AR, ARG1, ARHGDIA, ARL5B, ARNT, ARSA,
ATG16L1, ATG5, ATM, ATP5MC1, ATP7A, B2M, B3GALT5, B4GALT1, BABAM1, BAX, BCAM, BCAT2, BCHE, BCKDHA, BCR, BCS1L, BDH2, BDNF, BECN1, BGN, BIN1, BIRC5, BLOC1S1, BOLA3, BRAF,
BRCA1, BTG2, BTK, BUB3, C1QA, C1QB, C1QC, C4A, C4B, C4BPA, C4BPB, C8G, CA2, CA6, CALM1, CALR, CALY, CAMKK2, CAMTA1, CANX, CASP3, CASP8, CAV3, CBFA2T3, CCL26,
CCND1, CCR10, CCR5, CCR9, CD1A, CD1B, CD1D, CD247, CD3D, CD3E, CD3G, CD44, CD74, CD83, CDA, CDC34, CDH1, CDKN1A, CDKN2A, CEBPA, CEBPB, CEBPD, CERK, CERS2, CERS3,
CERS4, CERS6, CERT1, CFI, CFTR, CGA, CGB3, CHM, CHST10, CHST11, CLCF1, CLCN1, CLCN5, CLTC, CLTCL1, CLU, CNPY2, CNR1, CNTF, COA7, COL10A1, COL11A2, COL12A1, COL17A1, COL19A1,
COL1A1, COL1A2, COL27A1, COL2A1, COL4A1, COL4A2, COL4A3, COL4A4, COL4A5, COL4A6, COL5A1, COL6A1, COL6A2, COL6A3, COL6A5, COL6A6, COL9A1, COL9A2, COL9A3, COQ4, CREBBP, CRHR2, CROT, CRTC1, CSF2,
CSF2RA, CSF2RB, CSH1, CSNK2A1, CSPG4, CST3, CTF1, CTLA4, CTSG, CTSL, CTSS, CTSV, CTTN, CUBN, CUL5, CXCL12, CXCR4, CYBA, CYP11A1, CYP19A1, CYP24A1, CYP2A6, CYP2B6, CYP2D6, CYP2E1,
CYP2J2, CYP3A5, CYP4B1, DAG1, DCN, DEFA1, DEK, DGKE, DGUOK, DHFR, DHRS7C, DMD, DMP1, DNAH5, DNAI1, DNAJA1, DNAL1, DNM2, DYNC1H1, DYNC1I1, DYNC1I2, DYNC1LI1, DYNLL1, DYNLRB1, DYNLT1,
DYNLT2, EBF1, ECHS1, EDN1, EDNRA, EDNRB, EGFR, EIF3K, EIF4E, EIF4EBP1, EIF4EBP2, EIF5A, ELL2, ELOVL1, ELOVL4, EMX2, EP300, ERBB2, ERCC1, ETV6, EVA1C, EXT1, EXT2, EXT3, EZH2,
F10, F13A1, F2, F2R, F2RL1, F3, F5, F7, F8, F9, FABP1, FAS, FASLG, FBXO32, FCAR, FCER1A, FCER1G, FCER2, FCGR1A, FCGR2A, FCGR3A, FCGR3B, FCGRT, FEZ1, FFAR2,
FFAR3, FFAR4, FGA, FGB, FGF2, FGFR1, FGG, FH, FIP1L1, FKTN, FLT3, FN1, FOXA2, FOXP1, FTH1, FTL, GABPA, GADD45A, GCG, GCNT1, GCNT2, GFAP, GFM2, GFPT1, GGH,
GHRL, GLMN, GLUD1, GLUD2, GM2AP1, GNAS, GP1BA, GP6, GRIA2, GSTM1, GSTT1, HACL1, HADHA, HAMP, HBA1, HBA2, HBB, HBD, HBG2, HIF1A, HIP1, HIP1R, HLA-B, HLA-C, HLA-DQA1,
HLA-DQB1, HLA-DRB1, HLA-E, HLA-G, HLCS, HMGCR, HMHB1, HMOX1, HNRNPA1, HOXB7, HP, HSD11B1, HSD17B12, HSP90AA1, HSPA5, HSPA8, HTR3A, IDE, IFNA1, IFNAR1, IFNAR2, IFNG, IFNGR1, IFNL1, IFNLR1,
IGF1R, IGF2, IGH, IGHD, IGHV4-31, IGK, IGKC, IGL, IKBKG, IL10, IL12RB2, IL13, IL13RA2, IL15, IL15RA, IL18, IL1RN, IL2, IL23A, IL2RA, IL2RB, IL2RG, IL3, IL33, IL3RA,
IL4, IL4R, IL5, IL6, IL7R, INPP5B, INS, INSIG2, INSL3, INSR, IRF2, ISG15, ITCH, ITGA1, ITGA2, ITGA3, ITGA4, ITGA5, ITGA6, ITGA7, ITGAM, ITGAV, ITGAX, ITGB1, ITGB2,
ITGB3, ITGB4, ITIH2, ITIH3, ITIH4, JAK3, JCHAIN, JUN, KCNK4, KCNQ1, KCNQ2, KCNQ3, KDR, KIF5A, KIF5B, KIF5C, KLC1, KLF2, KLF5, KLHL20, KLRC1, KLRD1, KLRK1, KNG1, KRAS,
LAG3, LAMA2, LAMA3, LAMA4, LAMA5, LAMB1, LAMB2, LAMB3, LAMC1, LAMC2, LAMC3, LARS2, LHCGR, LILRA3, LILRB2, LIMK1, LPL, LRP1, LRP2, LRPAP1, LY96, MAG, MAML2, MAP1A, MAP1B,
MAP1LC3A, MAP1LC3B, MAP1LC3C, MAPK1, MAPK8IP1, MAPT, MBNL1, MCAM, MCL1, ME3, MEF2A, MEGF10, MFN2, MICA, MIF, MIR204, MIR208A, MIR210, MLANA, MMP14, MMP2, MMP7, MMP9, MPL, MPRIP,
MPV17, MRPL3, MRTFB, MT-ND3, MT-TL1, MTFMT, MTHFR, MUC1, MVK, MYB, MYBPC1, MYBPC3, MYBPH, MYC, MYCN, MYD88, MYH1, MYH10, MYH11, MYH14, MYH2, MYH3, MYH6, MYH7, MYH7B,
MYH9, MYL1, MYL11, MYL2, MYLIP, MYLK, MYLK2, MYLK3, MYLK4, MYO10, MYO18B, MYO5A, NAA50, NAMPT, NASP, NAT1, NBN, NCAM1, NCF1C, NCOA3, NDC80, NDUFA13, NDUFB6, NDUFS1, NDUFS4,
NEDD8, NEFL, NEWENTRY, NF1, NF2, NFKB1, NFU1, NID2, NKX2-1, NME1, NOS1, NOS3, NOX4, NPC1, NPM1, NPY1R, NPY2R, NR1H3, NRF1, NUAK2, NUDCD3, NUMB, OTUB1, P2RX1, PABPC1,
PADI2, PAX8, PCSK9, PDE4B, PDGFA, PDGFRA, PDIA3, PDIA6, PDYN, PFN1, PHB1, PI4K2B, PICALM, PIGR, PIN1, PLA2G2A, PLAUR, PML, POLL, PPARA, PPARD, PPP1R12A, PPP1R12B, PRAM1, PRDX1,
PRDX4, PRDX5, PRKAG2, PRKDC, PRKG1, PRL, PRNP, PRSS36, PSAP, PSEN1, PSIP1, PSMA5, PSMD1, PTGIR, PTGS2, PTN, PYCARD, PYY, RAC1, RAC2, RAD18, RAD23A, RANBP2, RAPGEF3, RAPGEF4,
RARA, RASGRP3, RASSF1, RB1, RB1CC1, RBCK1, RBX1, RDH12, RHBDD2, RHCE, RHEB, RHOA, RHOU, RNASE1, RNASEH1, RNF168, RNF31, RNF41, RNPEP, ROCK1, ROCK2, RRBP1, RSF1, RUNX1, S100A10,
S100A4, S100A9, S100B, SCA20, SCARB2, SCGN, SCN1A, SCN5A, SCN9A, SCNN1B, SCNN1D, SCNN1G, SCO2, SCOC, SCP2, SDC1, SDC2, SDC4, SDHA, SDHB, SDHD, SELP, SERPINE1, SERPINF2, SERPINH1,
SET, SFTPD, SH2D1A, SHOX2, SIAH2, SLC19A1, SLC1A1, SLC25A20, SLC27A4, SLC2A1, SLC2A4, SLC3A2, SLC5A1, SLC6A4, SLC8A1, SLC9B2, SMN1, SMTN, SNAP23, SNAP25, SNCA, SNW1, SOD1, SP3, SPARC,
SPP1, SPTB, SQSTM1, SRXN1, ST2, ST3GAL5, STAR, STARD10, STAT1, STAT3, STAT5B, STAT6, SUMO1, SURF1, SYK, SYNE2, TACR1, TAGLN, TAPBP, TCF3, TDG, TERT, TFAM, TFPI, TG,
TGFB1, TGFB2, TLR10, TLR2, TLR4, TLR8, TMEM102, TMEM70, TMPRSS15, TNF, TNFAIP3, TNFAIP6, TNFRSF6B, TNNT2, TOB1, TOP1, TP53, TPH2, TPM1, TPM2, TPP1, TRAP1, TRB, TRIM63, TRPA1,
TRPC5, TRPV6, TSC1, TSC2, TSFM, TTN, TTR, TUBA1C, TUFM, TYK2, TYR, UBA2, UBC, UBD, UBE2E1, UBE2G2, UBE2J2, UBE2K, UBE2N, UBE2S, UBE2V1, UBE2V2, UIMC1, ULBP2, UMPS,
UQCR10, USP28, USP37, USP5, VCP, VDAC1, VDR, VHL, VPREB1, VWF, WT1, WWTR1, XBP1, XPA, YME1L1, YY1, ZAP70, ZNF205, ZNF593

Set: chain
